Organism: Candidozyma auris
Source: Gene Ontology annotations
Aspect: molecular function
Evidence codes: IEA electronic annotation

Genes annotated directly (3):
- B9J08_000372: enables, IEA
- B9J08_001647: enables, IEA
- B9J08_004370: enables, IEA

GO term: ubiquitin-protein transferase activator activity
Binds to and increases the activity of a ubiquitin-protein transferase.
Identifier: GO:0097027
Parent terms: is a enzyme activator activity; is a ubiquitin-protein transferase regulator activity
